Relations of Homo sapiens MAPK6 in MSigDB transcription factor motif sets, through Pathway Commons

MAPK6 has its expression controlled by ATP12A; E2F1; E2F4; E4F1; ESR1; GTF3A; HMGA1; IRF2; LEF1; NR3C1; RB1; REL; RELA; SP1; STAT6; TFDP1; TFDP2; VDR.